Organism: Homo sapiens
Source: MSigDB 2026.2.Hs, KEGG MEDICUS pathways

Members (5):
COMT DBH MAOA MAOB PNMT

Set: KEGG_MEDICUS_REFERENCE_DOPAMINE_ADRENALINE_METABOLISM_IN_PRESYNAPTIC_NEURON
Pathway Definition from KEGG: Dopamine -- DBH -> Noradrenaline -- PNMT -> Adrenaline -- COMT >> MAO -> MHPG. Dopamine/Adrenaline metabolism in presynaptic neuron. Pathway ID: N01919. Pathway type: Reference. Pathway class: nt06544 Neuroactive ligand signaling.
Exact source: N01919
